Organism: Homo sapiens
Source: Harmonizome dataset CTD Gene-Disease Associations
Set type: disease
Association: gene-disease associations by manual literature curation
Measurement: association by literature curation

Genes (439):
TRHR, TSHB, CAT, TNF, CASP3, NR1I2, BCL2, ABCB1, IL1B, TP53, ABCC2, IL6, IFNG, ACHE, MAPK3, ALB, MAPK1, MYC, BAX, TGFB1, PCNA, CCL2, COL1A1, SOD2, HSPB1,
NOS2, MPO, CYP1A1, AKT1, CDKN1A, CYP3A4, VEGFA, JUN, GPT, ESR1, PPARG, IGF1, IL4, CCND1, APP, GCLC, RELA, IL2, AR, SOD1, CYP1A2, HMOX1, NR1I3, CYP2E1, PTGS2,
CYP2B6, TRIB3, ID2, BCL2L1, CASP9, CASP7, GSTP1, FOS, CXCL8, VCAM1, EPHX1, SERPINE1, NFKB1, GJA1, VIM, FGF2, GSK3B, MBP, UGT1A6, DDIT3, SCD, NR3C1, EGFR, GFAP, MMP2,
F2, HSPA9, GSR, MMP9, CASP8, CYCS, UGT1A1, DNMT1, EGR1, CREB1, PON1, NTRK2, CYP19A1, IL10, TTR, THRA, DUSP1, BIRC5, NFE2L2, GADD45A, ALAS1, POR, COL1A2, ALDH2, HSPA5,
CCNB1, CCNA2, PRL, GSTA2, NQO1, DIO1, PLA2G4A, NFKBIA, IL12B, RARA, HIF1A, BDNF, FAS, ACACA, CYP2C9, GSTT2, CCN2, MMP1, APOA1, NR3C2, G6PD, APOE, CYP3A5, STAT1, CTNNB1,
PCSK2, BCHE, SREBF1, CEBPB, PARP1, CCND2, ODC1, MDM2, NOS3, MGMT, ABCG2, FASN, GOT1, AQP1, RB1, CYP3A7, GSTM1, LOX, TJP1, CKM, SPARC, FN1, CALR, ARG1, AHR,
GSTM2, GPAM, GPX1, CDK1, ICAM1, ALDOC, HAMP, IL5, ABCC3, CYP2C19, PTK2B, SHMT2, MGST1, FASLG, COL3A1, GPX3, ME1, ACO2, STAR, CYP26A1, ERBB2, HSPA1A, CTSB, GSTM3, HMGCS1,
CPT1A, ATM, CYP1B1, TF, ITPR1, SLC22A1, SFTPB, GAMT, HMGCR, PRKCD, FMO1, NKX2-2, CD47, ESR2, GSTA4, CEBPA, SULT2A1, NPTXR, PHLDA2, RAF1, PRDX2, THRB, BIK, ABCC1, FSHB,
GRIN1, MKI67, TIMP3, MVD, GRK3, MET, CDC20, LEP, CD36, NEFM, SULT1A1, ELK1, TIMP1, FTH1, BSCL2, SLC7A11, FADS1, HPRT1, TFRC, CCND3, SELENOK, BHMT, CHEK2, NCOA2, SELE,
CAMK2A, CRIP2, POLG, TH, PDCD4, NUPR1, CDH1, TNFSF10, PCK1, GAP43, PABPC1, ENO1, HIGD1A, E2F1, LHB, LCN2, GRB14, ATP1A1, MAPK9, MOS, CD44, S100A6, GOT2, TMEFF1, GSN,
CREM, GCLM, CTSD, HBB, CYP2D6, CYP7A1, HSP90AA1, ATF3, MCM2, CSNK1A1, MT4, GRIK3, ACSL5, NPR3, GSS, EDN1, LMCD1, PHLDA1, POLB, ITGB5, GRIA2, FABP2, MT1A, SLC16A1, PDIA3,
LPAR1, HMGCS2, ATP1B3, HSPD1, SIRT1, BIRC3, RPL35A, ALAD, KCNA1, CYP2C8, CA3, SLC2A2, CNP, DVL1, SRC, BCL3, ALAS2, GSTT1, S100A9, AK4, SLC27A3, CRP, FIBCD1, FGF9, CLCN5,
PFKP, CASP2, GRIA4, YWHAE, EEPD1, ATP2A2, ATP1B2, CYP11A1, ZNF676, IL18, LPIN1, MYH6, RETREG1, CA2, GRM2, DNAJC3, HTR1A, APAF1, GPX2, MAPK8, COL15A1, CCNA1, UOX, SLC28A2, HRAS,
APOB, RXRB, SST, CFLAR, ACVR1C, PPARGC1A, CDC14B, TXNIP, PSEN1, RPL32, ANXA4, LMNB1, CFB, S100A10, INA, NGFR, EMP1, PCK2, NPY, TGFB2, LPL, UCP1, NFKBIB, FYN, XRCC1,
GSTA1, HSP90B1, HAL, ERBB3, SLC18A2, HSPA2, PLG, CDC25A, DLX2, MMP13, CES1, IRS2, LDHB, F3, ACO1, LTBR, GJB1, PKLR, EEF1A1, CCL3, CLCN6, GLS2, DKK3, HGF, GRINA,
PMP22, S100B, SP1, MT3, SLC5A5, IL1A, MAP3K5, CD14, PRRT1, MYH7, CDK2, BIN1, IGF1R, MGLL, FABP4, UCP2, CYP7B1, FGG, GATA5, ACLY, GCK, KLF9, CYP11B2, NEFL, CXCL12,
OTC, GSTA5, EPAS1, HPN, CP, NEFH, CKB, UBE2Z, NMBR, TG, DBN1, STAT5B, APOA4, PPARA, AGT, INS, OCLN, SLC23A2, CHRM2, PGR, LSS, CITED2, FTL, POMC, SLC10A1,
FGA, UGT2B17, GFRA1, MT2A, ADRB2, IGFBP3, IRF9, GGT1, KDR, HSPE1, ZFP36, GPX4, IHH, ABCA1

Set: Hypothyroidism
A deficiency of thyroid hormone. (Experimental Factor Ontology, EFO_0004705)
Link: http://ctdbase.org/detail.go?type=disease&acc=MESH:D007037
